# Farnesyltransferase, CAAX box, subunits (FNT)

Organism: Homo sapiens
Source: HGNC gene groups

The CAAX farnesyltransferase is a heterodimeric enzyme that attaches a farnesyl group to a single cysteine in several cellular proteins. Substrates include the p21ras proteins, nuclear lamins, and several retinal proteins, all of which end with a 'CAAXbox,' where C is cysteine, A is an aliphatic amino acid, and X is methionine or serine. References: PMID:8276393.

Members (2):
- FNTB (farnesyltransferase, CAAX box, subunit beta)
- FNTA (farnesyltransferase, CAAX box, subunit alpha)

Identifier: HGNC group 3622
Parent terms: subgroup of Protein prenyltransferases
